Disease: Cardiomyopathy, Hypertrophic, Familial
Species: Homo sapiens
Database: DisGeNET, curated associations
UMLS: C0949658
Class: Disease or Syndrome

Associated genes (9):
- MYBPC3 (myosin binding protein C3): score 0.50; CTD; 3 papers
- MYH7 (myosin heavy chain 7): score 0.50; CTD; 1 papers
- TNNI3 (troponin I3, cardiac type): score 0.50; CTD; 3 papers
- TNNT2 (troponin T2, cardiac type): score 0.50; CTD; 2 papers
- TPM1 (tropomyosin 1): score 0.50; CTD; 1 papers
- MYL2 (myosin light chain 2): score 0.43; CTD; 1 papers
- MYH6 (myosin heavy chain 6): score 0.31; CTD; 1 papers
- SLC25A4 (solute carrier family 25 member 4): score 0.30; GENOMICS_ENGLAND; 0 papers
- MYLK2 (myosin light chain kinase 2): score 0.30; GENOMICS_ENGLAND; 0 papers
